# abnormal cerebellum anterior vermis morphology

Organism: Mus musculus
Source: Mouse Genome Informatics, Mammalian Phenotype annotations of single-gene genotypes

any structural anomaly of the anterior portion of the narrow middle zone between the two hemispheres of the cerebellum that is located anterior to the primary fissure

Genes whose perturbation gives this phenotype (6):
- Ebf2 (early B cell factor 2): Ebf2<tm1.1Ggc>/Ebf2<tm1.1Ggc> PMID:16774995
- Fgf17 (fibroblast growth factor 17): Fgf17<tm1Dor>/Fgf17<tm1Dor> PMID:10751172
- Foxb1 (forkhead box B1): Foxb1<tm1Pgr>/Foxb1<tm1Pgr> PMID:9409663
- Msx2 (msh homeobox 2): Msx2<tm1Rilm>/Msx2<tm1Rilm> PMID:10742104
- Npc1 (NPC intracellular cholesterol transporter 1): Npc1<m1N>/Npc1<m1N> PMID:12528192
- Wnt1 (WNT family member 1): Wnt1<sw>/Wnt1<sw>

Further genes annotated to more specific terms (4):
Zic3 Mid1 En1 Gabrb3

Identifier: MP:0000867
Synonyms: abnormal anterior vermis morphology; abnormal rostral vermis morphology
Parent terms: is a abnormal cerebellum vermis morphology; is a abnormal cerebellum anterior lobe morphology
Child terms with annotated genes: decreased anterior vermis size (2); abnormal cerebellum vermis lobule I morphology (1); abnormal cerebellum vermis lobule II morphology (2); abnormal cerebellum vermis lobule III morphology (3); abnormal cerebellum vermis lobule IV morphology (1); abnormal cerebellum vermis lobule V morphology (2)
